Neoplasm Invasiveness
Homo sapiens, Harmonizome dataset DisGeNET Gene-Phenotype Associations

Link: https://www.disgenet.org/browser/0/1/0/C0027626
Set type: phenotype
Association: gene-phenotype associations curated from genetic association studies
Measurement: genetic association by data aggregation from genome-wide association and other genetic association studies

Genes (175):
ACO1, ACTB, ADAMTS1, AHNAK, AHR, AKR1B10, ALDOA, ALKBH8, ALOX5, AMBP, ANGPT1, ANGPTL4, ANXA1, ANXA2, ARF1, AXL, BCAR1, BRMS1, BSG, CALR, CALU, CAT, CCL2, CCL5, CD24,
CD82, CDH1, CDH2, CDKN2A, CFL1, CHI3L1, CHRNA7, CSTB, CTBP2, CTNNB1, CTSB, CTSD, CTSS, CTU1, CTU2, CXCL12, CXCR4, CYP2E1, DEK, DLX4, DMD, DNMT1, EDNRB, EEF2, EGF,
EGFR, EIF4E, ELP1, ELP3, EN1, ENO1, EPO, EPOR, EPS8, ESR1, ETS1, FGF16, FN1, FOXP1, FTH1, FTL, GAB2, HGF, HIF1A, HMGA2, HMGCS2, HMOX1, HOXB13, HPSE, HRAS,
ID4, IGF1, IL1B, IL1RN, IL6, INS, IREB2, ITGA5, ITGB1, ITPK1, KDM1A, KRT19, KRT7, LDHB, LEF1, LGI1, LIN28A, LOXL2, MAPK1, MAPK3, MET, MGAT5B, MMP1, MMP14, MMP2,
MMP3, MMP9, MT2A, MT3, MTDH, MYD88, MYH9, MYLK, NCAM1, NEK2, NME1, NOS2, NOTCH2, NRG1, NTRK2, NUAK1, PAGE4, PAX6, PDCD4, PKM, PLAU, PLAUR, PPP1R12B, PRDX2, PTEN,
PTK2, RECK, RELA, RHOA, RNF207, RPL3L, RPS6KA3, RPSA, S100A11, S100A4, S1PR2, SEMA3A, SEMA3C, SEPTIN9, SET, SHBG, SLC39A10, SLC6A12, SMPD1, SNAI1, SNAI2, SOD2, SORL1, SOX11, SP1,
SRC, SUMO1, TBX15, TF, TGFB1, TGIF1, TIMP1, TIMP3, TKT, TLN1, TLR4, TMEM139, TNF, TP53BP2, TRPM7, TWIST1, TXN, UBQLN1, VIM, XPC, XRCC3, ZBTB16, ZEB1, ZEB2, ZFP36
